Transcription factor: Prdm15 (PR domain containing 15)
Species: Mus musculus
Database: DoRothEA, low-confidence levels D and E
Confidence scale: A (highest, curated) to E (lowest, predicted from motifs or co-expression)

Confidence E, positive mode of regulation (363):
Setd6, Tmem138, Phrf1, Taok2, Nup205, Actr5, Dpagt1, Dnmt1, Skic2, Wdr6, Ftsj1, Mettl17, Sh3bp2, Rad54l2, Ezh2, Selenoi, Bax, Zfp335, Sars2, Rasa3, Tcof1, Dcun1d2, Asxl1, Phf12, Slc60a2c,
Stk11ip, Arhgef1, Gak, Dip2a, Hdac4, Snapc4, Hnrnpa3, Srsf9, Pcnt, Luc7l, Fmnl3, Map2k7, Zfp202, Polr3a, Xpo5, Ints10, Hypk, Rer1, Hnrnph1, Ss18l1, Msto1, Cttn, Pom121, Ilkap, Ddx51,
Srcap, Mapkbp1, Baz2a, Rbm19, Pdcd6, Dnhd1, Iqcb1, Syvn1, Edc4, Dus1l, Tbc1d10b, Srrm2, C2cd2l, Urb1, Polg, Tcerg1, Atg4b, Phyh, Pfas, E2f4, Gripap1, Zswim8, Nelfcd, Trmu, Klhl6,
Ddx55, Dcaf4, Kri1, Ccar1, Zcchc8, Sugp2, Cep85, Arfgap1, Btaf1, Pcsk7, Ankrd52, Chdh, Sltm, Inpp5e, Ufd1, Htt, Maml1, Zbtb40, Trap1, Abca7, Gpat4, Grk2, Prdm10, Acin1, Phf8,
Dnajc9, Ankle2, Sec61a2, Ptpn23, Drg2, Khnyn, Drc2, Ubap1l, Fbxw8, Tcirg1, Qrich1, LTO1, Sfswap, Abcd4, Traf3, Rtel1, Anapc1, Mrrf, Fus, Scaf4, Mdm4, Rbm28, Zbtb5, Eed, Scly,
Slc17a9, Zgpat, Lsm8, Setd5, Ddx23, Farp2, Wdr4, Strada, Taf4, Slc5a6, Nat9, Rsad1, Rubcn, Tubgcp4, Cep164, Tyk2, Ddx56, Pomt2, Cdk5rap1, Senp5, Rrbp1, Prpf4b, Plekhn1, Ddx39b, Ndor1,
Nom1, Rcc2, Ccnl2, Ttll4, Nol6, Dhx37, Zfp78, Proser3, Lat, Golga3, Dnajc11, Sfpq, Ddhd1, Mogs, Uvssa, Mapk8ip3, Zfp961, Wrap73, Gpc2, Poglut1, Cnot3, Myo19, Slc25a37, Wdr90, Hgs,
Glcci1, Fnbp4, Spred3, Mettl3, Entpd4b, Stat2, Ilf3, Anapc2, Fbxo22, Plxna1, Setdb1, Pgs1, Mdn1, Zc3h18, Esr2, Rnf166, Celsr3, Cdk13, Qsox2, Pdxdc1, Chfr, Gcn1, Ccdc57, Man2c1, Kmt2b,
Dele1, Entr1, Trabd, Dhx38, Ndst2, Arfip2, Mybbp1a, Szt2, Pdcd11, Akap8, Lrrk1, Eftud2, Naa40, Ppp6r2, Mta1, Snrpa1, Polg2, P3h1, Msh5, Irf4, Mta2, Slc60a2a, Nsun2, Mtg1, Med15,
Gpatch1, Eif2b4, Zfp316, Cwc25, Zfyve27, Ewsr1, Pou5f1, Tcf3, Mcm3ap, Tbrg1, Ogfod2, Klhdc4, Paxip1, Atp6v1h, Zbtb17, Xpo6, Pelp1, Tubgcp6, Dhx16, Ube2o, Smpd4, C2cd3, Gabrr2, Cxxc1, Kdm2a,
Smg5, Trpc4ap, Entpd4, Gon4l, Nup85, U2af2, Nup188, Dnm2, Nat10, Eif2b5, Usf1, Atxn2l, Zfp276, Gmppa, Vps53, Mbd1, Mprip, Cramp1, Dennd4b, Irf9, Rnps1, Wdr55, Dgcr8, Mms19, Myh3,
Sfi1, Slc60a2b, Ube2g2, Ptpn2, Srsf2, Srrt, Zfp655, Hmgxb3, Cul9, Atp13a1, Pcgf3, Fhip2b, Gtpbp3, Mllt6, Trrap, Uhrf2, Mink1, Zng1, Taf1c, Safb, Msl3, Hars1, Ikbkb, Abcc10, Cmtr1,
Tepsin, Tnpo2, Cad, Ep400, Zfp207, Ddx39a, Med24, Adpgk, Spats2, Eml3, Mrps25, Pex26, Usp48, Ehmt1, Ciao1, Tep1, Nfatc2ip, Kdm5c, Spg7, Crtc2, Trim27, Mapkapk5, Dph1, Leng8, Ccdc88c,
Neurl4, Brd9, Clasrp, Polr3e, Ttf2, Bud23, Anks6, Lrch4, Cpsf4, Zc3h11a, Vps16, Pigl, Wdr75, Wdr73, Jak3, Clcn7, Alkbh6, Paxbp1, Atp6v0a2, Gga3, Gtf3c2, Atr, Dido1, Dnaja3, Dazap1,
Celf1, Naa25, Tent4a, Pus1, Rrp1, Myo9b, Pnn, Tdg, Sf1, Odf2, Rab6a, Kmt2d, Prickle3
